# FOXB2 (forkhead box B2)

Organism: Homo sapiens
Source: ChEA3 tissue library, breast
Content: genes co-expressed with the factor in samples of this tissue

Co-expressed genes (299):
RTL1, RP11-468N14.6, AC008173.1, MTND6P1, OR5D3, RP11-703P11.1, MIPEPP2, RPA2P2, PIGPP2, OR4S2, RPS15AP7, OR4C50P, OR7G15P, PRSS58, OR10AB1P, RP11-432M8.1, GAPDHP34, RP1-127L4.10, C11orf42, CIMIP7, OR10J1, RP11-548K12.12, OR13C7, OR4C2P, OR2AT2P,
OR52H2P, RP11-147B8.1, MIX23P2, ATG3P1, OR9M1P, MTCO2P6, SIGLEC7, USF2, AMELY, SLCO3A1, FDPSP6, UBQLN3, RP11-30P21.2, OR2M7, OR2AM1P, CTD-2533K21.3, MT1JP, TPM3P3, OR2S2, RCVRN, GPR6, OR4D2, RPS23P1, KCNJ18, DNAJC19P9,
RP11-125H8.1, RP11-308N19.5, IGLV8OR8-1, RP11-235D19.4, RP11-611O2.2, OR7G3, CTD-2620I22.2, HSPD1P14, OR8T1P, LHX5, PTTG2, RP11-40H19.1, C16orf90, OR1L6, CCDC70, RP11-632K21.3, RBM17P3, RNF157, RP11-558F24.2, OR7E148P, SOX30, RP11-548K12.13, OR11H4, DUSP26, RP11-494M8.1,
TSKS, HK2P1, OR52Z1, BMS1P21, OR4D1, NAB2, CFAP65, ABHD17AP4, OR2T34, AP004289.2, RP11-456N14.6, FSHB, HROB, BTF3P11, OR10J8P, OR10J3, GGT7, OR2F1, COX6CP2, RBM22P12, OR3A1, DLG4, RP11-747I9.1, ENO4, RP11-384B12.2,
OR4D7P, RP11-265B8.5, AC006026.9, RP1-142F18.2, RP11-560I19.2, KCTD8, OR52N4, CACYBPP1, NDUFS8, GPR45, KCNG2, OR1J1, NRXN1, SLC10A4, TAAR8, RP11-735A19.2, CCDC60, EEF1A1P32, ZNF736P9Y, CTNND2, GJA8, SLC16A6P1, RP11-368M16.10, OR2D2, DUX4L4,
CYP26A1, C22orf31, OR7C2, OR7A3P, CTD-2613O8.1, AC108938.5, FAM27E3, PITPNM2, SIGLEC17P, RP11-973N13.2, IFITM5, CTD-2290P7.1, NPM1P10, RP11-178D12.2, NYAP1, RP11-452K12.6, HNRNPCP3, CTD-2270N23.1, MRPS11P1, RPL7P34, KDM4E, CAMKV, HMX3, CNGA2, BRD7P2,
CACNA1I, GTF3AP1, CTD-2054N24.1, RABEPKP1, AP1B1P1, RPSAP44, SYT2, ASIC5, EEF1A1P33, SPRR2B, RP11-306K13.1, BHLHE22, PGAM2, PGAM1P5, NDFIP1P1, RP11-173G21.1, FAM186B, OR52K3P, KLF7P1, RP11-69L16.5, KLF7, OR52U1P, CH507-210P18.3, NPM1P17, ULBP3,
AC092573.2, ADRA1A, VEZF1P1, OR10J2P, ARMC12, MAP2K4P1, R3HDM2P2, C1QL4, NAP1L5, HNRNPCP7, FEV, SSU72L6, TTC9B, RP11-6L6.2, CCL15, FEZF1, SERTM1, SPATC1, ACOD1, TRAV13-2, CRYBA1, OR51D1, SAP18P2, AC115115.4, ARMH4,
KCNQ4, KLF16, OR52E8, RP11-341A11.3, OR8C1P, TRPM3, PRKACG, MTCO1P31, AAAS, OR2AT1P, KCNMB2, RPL7AP6, MTCO1P6, RP11-249L12.1, OR2T6, TGFB1, IGHV1OR15-9, SPRR2F, MT1M, LSM7, OR52E5, RP11-358N4.3, RP4-576H24.4, AC005559.3, AC012497.2,
GRIK4, CD2BP2, AKAP3, RP11-134E15.2, TCP11X3P, PPP1R2B, GRIN2A, RP11-497J7.1, CHTF8P1, SST, ISL2, RP3-348I23.3, LRFN1, SALL4P1, OR1E3, RHOH, ZSWIM9, EEF1A1P42, OR11H7, FRZB, PABPC1L2A, DNAI1, ABCF2P1, CTD-3162L10.5, OR2T3,
PAPPA2, RPE65, WRAP53, RP11-241F15.5, GRIN2D, CA15P2, UNC5CL, OR52K2, PDE11A, MAPKAPK3, PM20D1, VSX2, KDM3A, RP11-401E5.2, TULP1, SIRPAP1, TMEM196, CCDC134, SOX14, AKR1B1P7, NTRK3, RBM10, SCN5A, TARDBPP2, DQX1,
FMO6P, CFL1P4, EEF1A1P27, OR5AP1P, OR4C6, ADAT3, VPS35P1, DMAC2, GARIN2, RPL7P20, HCFC2, KLK13, RXFP3, HNRNPKP4, MYBPH, ATXN7L2, MYLKP1, TM6SF2, ELOA3BP, RP11-347C18.4, NKX2-3, SLC35H1, DMRTC1, SNAP23P1
